photoperiodism
Canis lupus familiaris, Gene Ontology annotations

Any process that results in a change in state or activity of an organism (in terms of movement, secretion, enzyme production, gene expression, etc.) as a result of detection of, or exposure to, a period of light or dark of a given length, measured relative to a particular duration known as the 'critical day length'. The critical day length varies between species.

Identifier: GO:0009648
Synonyms: response to day length; response to night length; response to photoperiod
Parent terms: is a response to light stimulus
Child terms with annotated genes: entrainment of circadian clock by photoperiod (16)
Aspect: biological process
Evidence codes: IBA biological aspect of ancestor; IEA electronic annotation

Genes annotated directly (2):
- AANAT (aralkylamine N-acetyltransferase): involved in, IBA
- U2AF1L4 (U2 small nuclear RNA auxiliary factor 1 like 4): involved in, IEA

Further genes annotated to more specific terms (16):
ATOH7, BHLHE40, CRTC1, CRY1, CRY2, FBXL3, ID2, OPN5, PDE6B, PER1, PER2, PER3, PPP1CA, RBM4B, SIK1, TP53
